Organism: Canis lupus familiaris
Source: Gene Ontology annotations
Aspect: molecular function
Evidence codes: IEA electronic annotation; ISS sequence or structural similarity

Genes annotated directly (1):
- ABCC1 (ATP binding cassette subfamily C member 1): enables, IEA; ISS

Genes annotated directly: enables, IEA (7):
- ABCC10 (ATP binding cassette subfamily C member 10)
- ABCC11 (ATP binding cassette subfamily C member 11)
- ABCC2 (ATP binding cassette subfamily C member 2)
- ABCC3 (ATP binding cassette subfamily C member 3)
- ABCC4 (ATP binding cassette subfamily C member 4)
- ABCC6 (ATP binding cassette subfamily C member 6)
- RALBP1 (ralA binding protein 1)

GO term: ABC-type glutathione S-conjugate transporter activity
Catalysis of the reaction: an S-substituted glutathione(in) + ATP + H2O = an S-substituted glutathione(out) + ADP + phosphate + H+.
Identifier: GO:0015431
Synonyms: ATP-dependent glutathione S-conjugate export pump; GS-X pump; MRP1/GS-X pump
Parent terms: is a ABC-type transporter activity; is a sulfur compound transmembrane transporter activity
